Organism: Bos taurus
Source: Gene Ontology annotations
Aspect: molecular function
Evidence codes: IBA biological aspect of ancestor; IEA electronic annotation; ISS sequence or structural similarity

Genes annotated directly (4):
- ADRA2A (adrenoceptor alpha 2A): enables, IEA
- ADRB2 (adrenoceptor beta 2): enables, ISS; IBA; IEA
- ADRB3 (adrenoceptor beta 3): contributes to, ISS
- DRD4 (dopamine receptor D4): enables, IEA

GO term: norepinephrine binding
Binding to norepinephrine, (3,4-dihydroxyphenyl-2-aminoethanol), a hormone secreted by the adrenal medulla and a neurotransmitter in the sympathetic peripheral nervous system and in some tracts of the CNS. It is also the biosynthetic precursor of epinephrine.
Identifier: GO:0051380
Synonyms: noradrenaline binding
Parent terms: is a cation binding; is a catecholamine binding
